Organism: Homo sapiens
Source: Harmonizome dataset Hub Proteins Protein-Protein Interactions
Set type: hub protein
Association: protein-hub protein associations from aggregated protein-protein interaction data
Measurement: association by data aggregation

Genes (164):
ACTN2, ADCY1, ADCY3, ADCY8, ADD1, ADD2, AKAP12, AKAP5, AKAP9, ARPP21, ASCL2, ATP2B1, ATP2B4, AXIN1, CALD1, CAMK1, CAMK2A, CAMK2B, CAMK2D, CAMK2G, CAMK4, CAMKK2, CASK, CCND1, CHP1,
CHP2, CHUK, CLTA, CNN1, DAPK1, DLG1, DLG3, DRD2, EDF1, EEF2K, EGFR, EIF1B, EMP3, EPB41, ERBIN, ESR1, ESR2, FKBP8, GAP43, GH1, GRIN1, GRIN2A, GRK1, GRK2, GRK4,
GRM1, GRM5, GRM7, HLA-C, HNF1A, HRAS, HSP90AA1, IKBKB, IKBKE, INSR, IQCN, IQGAP1, IQGAP2, ITPKA, ITPKB, ITPR1, KCNN2, KCNQ2, KCNQ3, KCNQ5, KRAS, LYST, MAP1A, MAP1B, MAP2,
MAP3K1, MAP3K14, MAP3K3, MAP3K7, MAP3K8, MAPT, MARCKS, MINK1, MYF5, MYF6, MYL4, MYLK, MYLK2, MYLK3, MYO10, MYO5A, MYO9B, MYOD1, MYOG, MYRIP, NEUROD1, NOS1, NOS2, NOS3, NPY4R,
NRAS, NRGN, OPRM1, PCNT, PDE1A, PDE1B, PDE1C, PHKA1, PHKA2, PHKB, PHKG1, PHKG2, PINX1, PLCB1, PLCB3, PON2, PPEF1, PPEF2, PPP1CA, PPP1CB, PPP1CC, PPP1R3A, PPP1R3B, PPP1R3C, PPP1R3D,
PPP3CA, PPP3CB, PPP3CC, PPP3R1, PPP3R2, PYGB, PYGL, PYGM, RAB3A, RAB3B, RAC1, RALA, RALB, RASGRF1, RIN1, RIOK3, RIPK1, RIPK2, RIPK3, RIT2, RYR1, SNCA, SNTA1, SPTBN1, SPTBN2,
SYN1, SYT1, TBK1, TCF3, TCF4, TNIK, TRPV1, TSC2, TTN, UNC13B, VAMP1, VAPA, VHL, YWHAE

Gene list: CALM3
calmodulin 3 (phosphorylase kinase, delta).  (NCBI Entrez Gene Database, 808)
Link: http://www.ncbi.nlm.nih.gov/gene/808
